trunk dermatome
Mus musculus, Alliance of Genome Resources curated wild-type expression

Identifier: EMAPA:32840
Parent terms: is a dermatome; part of trunk dermomyotome
Aspect: anatomical structure

Genes expressed here (3):
- Myf5 (myogenic factor 5): (TS15, immunohistochemistry) PMID:7929574
- Myod1 (myogenic differentiation 1): (TS17, immunohistochemistry) PMID:7929574
- Pdgfra (platelet derived growth factor receptor, alpha polypeptide): (TS15, RNA in situ) PMID:9142500; (TS19, RNA in situ) PMID:9142500
